Potter syndrome
Homo sapiens, Enrichr library Rare Diseases GeneRIF ARCHS4 Predictions

Set type: genes associated with a disease
Resource: https://www.ncbi.nlm.nih.gov/gene/about-generif

Genes (200):
SEMA4G MATN3 COL1A2 CTHRC1 CLIC4 COL27A1 DAG1 PDGFRB SH3BP4 GPC3 SLC12A4 COL1A1 VASN DDR2 ADAMTS12 CDH11 CCN2 TAGLN SH3PXD2A TBX2 MFGE8 MXRA7 CALD1 PRRX1 ARHGEF17
TEAD2 RELN TENM3 FBN1 GPR176 KCNK2 CLMP MXRA8 RAI14 BMPR2 HMGA2 FRMD6 CYP26B1 EML4 ATP2B4 FILIP1L ITGB1 MYOF PLOD1 CCND1 ITGB5 SLC4A4 COL6A1 COL6A3 CRABP2
TEAD3 PCOLCE CREB3L1 PTPN14 COL5A1 EFEMP2 RBPMS SLIT3 SLC35F5 FKBP9 TCF21 AFDN LOXL2 RRBP1 P3H2 PXDN EHBP1 ABI3BP CRIM1 JCAD NR5A1 EXT1 SLC39A14 A2M NOMO2
LAMB1 ADAMTS2 FKBP10 MMP2 WNT5B FAM114A1 EVC UBFD1 ATRN PEG3 OXTR SH3PXD2B NEO1 SCARF2 PRRX2 MYOCD SERPINH1 SMARCA1 TJP1 OBSL1 LAMC1 CHST3 DLC1 AFAP1 ITGBL1
AMOTL1 RYK BPIFB2 NID2 SEC24D PARVA LOX ADGRA2 ADAMTS7 COL12A1 EMILIN1 CFI CD276 COL6A2 LGR5 COL4A5 YAP1 COL4A2 TEAD1 RECK LOXL1 PCDH18 NOMO1 SERPINA5 INHA
TMEM26 CHPF HDLBP PLOD2 MYL9 PDGFRA ADAMTS1 SEC23A MRGPRF MYLK CKAP4 LGR4 GPX8 WNT5A FN1 SLC2A10 WWC2 TBX3 DOCK1 SEPTIN10 FSTL1 LMO7 PTPRK PCDHGB5 CCDC80
TRAM2 FBLIM1 NAV2 TPM4 PTPRG LRP6 KIRREL1 FNDC3B CDC42BPB FZD7 MRC2 LTBP2 KANK2 ADAMTSL1 FGFR1 IRS1 CREB3L2 LAMA4 STC2 GPC6 TMEM181 GATA4 MYO1B PTPN13 ITGA11
NKD1 P4HA2 COL5A2 SLC38A2 ANXA4 LPP FERMT2 ACSS3 SPARC CD248 LAMB2 NID1 PTK7 CALU P3H3 LRP1 ADGRL2 CTNND1 TIMP2 TGFBR3 MYH10 NDST1 SEPTIN11 FGF5 FLRT2
